# Sinus cancer

Organism: Homo sapiens
Source: Enrichr library Rare Diseases AutoRIF Gene Lists
Set type: genes associated with a disease
Resource: https://amp.pharm.mssm.edu/geneshot/

Genes (112):
- MCC (MCC regulator of Wnt signaling pathway)
- CD34 (CD34 molecule)
- BRD4 (bromodomain containing 4)
- FGF23 (fibroblast growth factor 23)
- EWSR1 (EWS RNA binding protein 1)
- COIL (coilin)
- CAD (carbamoyl-phosphate synthetase 2, aspartate transcarbamylase, and dihydroorotase)
- GATA3 (GATA binding protein 3)
- SALL4 (spalt like transcription factor 4)
- NUMB (NUMB endocytic adaptor protein)
- APCS (amyloid P component, serum)
- EFS (embryonal Fyn-associated substrate)
- PTGS2 (prostaglandin-endoperoxide synthase 2)
- KY (kyphoscoliosis peptidase)
- ANG (angiogenin)
- PAX2 (paired box 2)
- KRAS (KRas proto-oncogene, GTPase)
- MTOR (mechanistic target of rapamycin kinase)
- HIF1A (hypoxia inducible factor 1 subunit alpha)
- CD1A (CD1a molecule)
- SOX2 (SRY-box transcription factor 2)
- VIP (vasoactive intestinal peptide)
- MVD (mevalonate diphosphate decarboxylase)
- GPC3 (glypican 3)
- VHL (von Hippel-Lindau tumor suppressor)
- CDKN1B (cyclin dependent kinase inhibitor 1B)
- MIP (major intrinsic protein of lens fiber)
- REN (renin)
- SHH (sonic hedgehog signaling molecule)
- MSC (musculin)
- TNF (tumor necrosis factor)
- BCR (BCR activator of RhoGEF and GTPase)
- POU5F1 (POU class 5 homeobox 1)
- SMARCB1 (SWI/SNF related BAF chromatin remodeling complex subunit B1)
- SIGLEC1 (sialic acid binding Ig like lectin 1)
- CD163 (CD163 molecule)
- FES (FES proto-oncogene, tyrosine kinase)
- IGF1 (insulin like growth factor 1)
- EGFR (epidermal growth factor receptor)
- CDKN2A (cyclin dependent kinase inhibitor 2A)
- CD44 (CD44 molecule (IN blood group))
- MYB (MYB proto-oncogene, transcription factor)
- GFAP (glial fibrillary acidic protein)
- CD19 (CD19 molecule)
- BAD (BCL2 associated agonist of cell death)
- BRCA1 (BRCA1 DNA repair associated)
- SOX10 (SRY-box transcription factor 10)
- NRAS (NRAS proto-oncogene, GTPase)
- MEN1 (menin 1)
- VEGFA (vascular endothelial growth factor A)
- STRADA (STE20 related adaptor alpha)
- TP53 (tumor protein p53)
- NF2 (NF2, moesin-ezrin-radixin like (MERLIN) tumor suppressor)
- ADM (adrenomedullin)
- POMC (proopiomelanocortin)
- NODAL (nodal growth differentiation factor)
- FLI1 (Fli-1 proto-oncogene, ETS transcription factor)
- ACCS (1-aminocyclopropane-1-carboxylate synthase homolog (inactive))
- PAX8 (paired box 8)
- KIT (KIT proto-oncogene, receptor tyrosine kinase)
- MAL (mal, T cell differentiation protein (MAL blood group))
- C2 (complement C2)
- ASL (argininosuccinate lyase)
- POR (cytochrome p450 oxidoreductase)
- ARC (activity regulated cytoskeleton associated protein)
- PSD (pleckstrin and Sec7 domain containing)
- ERBB2 (erb-b2 receptor tyrosine kinase 2)
- AFP (alpha fetoprotein)
- TG (thyroglobulin)
- PAX3 (paired box 3)
- BRAF (B-Raf proto-oncogene, serine/threonine kinase)
- SRI (sorcin)
- PRL (prolactin)
- HP (haptoglobin)
- NSF (N-ethylmaleimide sensitive factor, vesicle fusing ATPase)
- CD68 (CD68 molecule)
- CDX2 (caudal type homeobox 2)
- APC (APC regulator of Wnt signaling pathway)
- CKAP4 (cytoskeleton associated protein 4)
- POLE (DNA polymerase epsilon, catalytic subunit)
- PIK3CA (phosphatidylinositol-4,5-bisphosphate 3-kinase catalytic subunit alpha)
- ALK (ALK receptor tyrosine kinase)
- MAML3 (mastermind like transcriptional coactivator 3)
- MKI67 (marker of proliferation Ki-67)
- GAL (galanin and GMAP prepropeptide)
- MDM2 (MDM2 proto-oncogene)
- MSN (moesin)
- CASP8 (caspase 8)
- CEACAM5 (CEA cell adhesion molecule 5)
- NF1 (neurofibromin 1)
- CD99 (CD99 molecule (Xg blood group))
- MYC (MYC proto-oncogene, bHLH transcription factor)
- CD79A (CD79a molecule)
- NKX3-1 (NK3 homeobox 1)
- JAK2 (Janus kinase 2)
- TP63 (tumor protein p63)
- PTEN (phosphatase and tensin homolog)
- TCF3 (transcription factor 3)
- SOX9 (SRY-box transcription factor 9)
- AGA (aspartylglucosaminidase)
- RHO (rhodopsin)
- CTNNB1 (catenin beta 1)
- CRH (corticotropin releasing hormone)
- CCND1 (cyclin D1)
- MUC5AC (mucin 5AC, oligomeric mucus/gel-forming)
- CDKN1A (cyclin dependent kinase inhibitor 1A)
- PTS (6-pyruvoyltetrahydropterin synthase)
- DST (dystonin)
- MARCO (macrophage receptor with collagenous structure)
- GAN (gigaxonin)
- SCT (secretin)
- CD4 (CD4 molecule)
